# mitochondrial fission (GO:0000266)

Organism: Caenorhabditis elegans
Source: WormEnrichr library Coexpression Predicted GO Biological Process 2018
Set type: genes predicted for the term from their co-expression with genes already linked to it

Genes (85):
- air-1 (Aurora kinase)
- tbp-1 (TATA-box-binding protein)
- cas-2 (C-CAP/cofactor C-like domain-containing protein)
- apc-1 (Anaphase-promoting complex subunit 1)
- mans-4 (alpha-1,2-Mannosidase)
- F10B5.2 (Protein AAR2 homolog)
- T16G12.6 (Exportin-T)
- ufd-3 (PUL domain-containing protein;Ubiquitin fusion degradation protein 3 homolog)
- cogc-5 (Conserved oligomeric Golgi complex subunit 5)
- acl-11 (Phospholipid/glycerol acyltransferase domain-containing protein)
- tbc-2 (PH domain-containing protein)
- F25G6.9 (Signal recognition particle 14 kDa protein)
- spd-5 (Spindle-defective protein 5)
- cep-1 (Transcription factor cep-1)
- dhhc-3 (Palmitoyltransferase)
- hop-1 (Presenilin hop-1)
- qns-1 (Glutamine-dependent NAD(+) synthetase;NAD/GMP synthase domain-containing protein)
- tpp-2 (Tripeptidyl-peptidase 2)
- mut-7 (Exonuclease mut-7)
- gro-1 (C2H2-type domain-containing protein)
- zwl-1 (Protein zwilch homolog)
- rod-1 (Kinetochore-associated protein rod-1)
- usp28 (USP domain-containing protein;putative ubiquitin carboxyl-terminal hydrolase K02C4.3)
- rpn-5 (PCI domain-containing protein)
- mett-10 (U6 small nuclear RNA (adenine-(43)-N(6))-methyltransferase)
- mtcu-1 (TrmE-type G domain-containing protein)
- mex-6 (Zinc finger protein mex-6)
- atx-3 (Ataxin-3 homolog)
- fsn-1 (F-box/SPRY domain-containing protein 1)
- pink-1 (Serine/threonine-protein kinase pink-1, mitochondrial)
- eri-1 (3'-5' exonuclease eri-1)
- F26E4.5 (Tyrosine-protein kinase)
- glp-1 (glp-1/Notch intracellular domain)
- ari-1.1 (E3 ubiquitin-protein ligase ari-1.1)
- wrn-1 (ATP-dependent helicase wrn-1)
- czw-1 (Centromere/kinetochore protein zw10 homolog)
- tdpt-1 (5'-tyrosyl-DNA phosphodiesterase)
- cutc-1 (Copper homeostasis protein cutC homolog)
- rpn-2 (26S proteasome non-ATPase regulatory subunit 1)
- uba-1 (E1 ubiquitin-activating enzyme)
- let-99 (Protein let-99)
- nos-1 (Nanos-type domain-containing protein)
- got-2.1 (Aspartate aminotransferase)
- exos-3 (Exosome complex component RRP40)
- npp-15 (Nuclear pore complex protein 15)
- algn-6 (putative dolichyl pyrophosphate Man9GlcNAc2 alpha-1,3-glucosyltransferase)
- hbs-1 (Tr-type G domain-containing protein)
- F45G2.9 (rRNA methyltransferase 2, mitochondrial)
- msh-6 (DNA mismatch repair protein)
- zipt-7.1 (Zinc transporter zipt-7.1)
- pold-1 (DNA polymerase delta catalytic subunit)
- tsen-34 (tRNA-intron lyase;tRNA_int_endo domain-containing protein)
- metl-1 (tRNA (guanine-N(7)-)-methyltransferase)
- F44E7.4 (Insulin-degrading enzyme)
- ran-3 (Regulator of chromosome condensation)
- zif-1 (Zinc finger-interacting factor 1)
- eif-2A (Eukaryotic translation initiation factor 2A)
- spn-4 (RRM domain-containing protein)
- pgs-1 (CDP-diacylglycerol--glycerol-3-phosphate 3-phosphatidyltransferase)
- plk-2 (Serine/threonine-protein kinase plk-2)
- C17G10.1 (uS12 prolyl 3-hydroxylase)
- spe-5 (V-type proton ATPase subunit B 2)
- mut-14 (RNA helicase)
- sdha-2 (Succinate dehydrogenase)
- hcp-2 (HoloCentric chromosome binding Protein)
- sun-1 (Sun domain-containing protein 1)
- gld-3 (Defective in germ line development protein 3)
- vps-26 (Vacuolar protein sorting-associated protein 26)
- rpt-3 (putative 26S proteasome regulatory subunit 6B)
- met-2 (Histone-lysine N-methyltransferase met-2)
- mre-11 (Double-strand break repair protein mre-11)
- tpk-1 (thiamine pyrophosphokinase 1)
- sir-2.4 (NAD-dependent protein deacetylase sir-2.4)
- F52C12.2 (18S rRNA aminocarboxypropyltransferase)
- pgap-1 (GPI inositol-deacylase)
- rpt-2 (putative 26S proteasome regulatory subunit 4)
- puf-6 (Pumilio domain-containing protein 6)
- ima-2 (Importin subunit alpha-2)
- rtel-1 (Regulator of telomere elongation helicase 1 homolog)
- C56A3.8 (Phosphatidylinositol 4-kinase type 2)
- idi-1 (isopentenyl-diphosphate Delta-isomerase)
- cpb-3 (Cytoplasmic polyadenylation element-binding protein 3)
- hira-1 (Protein HIRA;Protein HIRA-like C-terminal domain-containing protein)
- usip-1 (U6 snRNA-specific terminal uridylyltransferase)
- ego-1 (RNA-directed RNA polymerase)
